# X-linked severe congenital neutropenia

Organism: Rattus norvegicus
Source: Rat Genome Database disease ontology annotations
Evidence codes: ISO sequence orthology

A severe congenital neutropenia that has material basis in hemizygous activating mutation in WAS on chromosome Xp11.23.

Genes annotated directly (2):
- Elane (elastase, neutrophil expressed): ISO from ClinVar PMID:17576681
- Was (WASP actin nucleation promoting factor): ISO from OMIM; ISO from ClinVar PMID:10202051; ISO from CTD PMID:17724125

Identifier: DOID:0112128
Synonyms: SCNX; XLN
Parent terms: is a severe congenital neutropenia; is a X-linked recessive disease
